Organism: Homo sapiens
Source: Gene Ontology annotations
Aspect: molecular function
Evidence codes: EXP inferred from experiment; IBA biological aspect of ancestor; IDA direct assay; IEA electronic annotation; IMP mutant phenotype; TAS traceable author statement

Genes annotated directly (13):
- DKC1: enables, IMP PMID:25219674; IEA; IBA
- PUS1: enables, EXP PMID:15772074; IMP PMID:15772074; EXP PMID:22102571; IMP PMID:24722331; 3 more
- PUS10: enables, IDA (part of tRNA pseudouridine synthesis; occurs in cytoplasm) PMID:33023933; IEA
- PUS3: enables, EXP PMID:27055666; IEA
- PUS7: enables, IMP PMID:28073919; IDA PMID:29628141; IDA PMID:31477916; IDA (part of mRNA pseudouridine synthesis; directly positively regulates mRNA splicing, via spliceosome; directly positively regulates mRNA 3'-end processing) PMID:35051350; 2 more
- PUS7L: enables, IDA PMID:35051350; IEA; IBA
- PUSL1: enables, IEA
- RPUSD1: enables, IEA; IBA
- RPUSD2: enables, IDA PMID:31477916; IDA PMID:35051350; IEA; IBA
- RPUSD3: enables, TAS; IEA; IBA
- RPUSD4: enables, IMP PMID:28082677; IDA (part of mRNA pseudouridine synthesis; directly positively regulates mRNA splicing, via spliceosome; directly positively regulates mRNA 3'-end processing) PMID:35051350; TAS; IEA; 1 more
- TRUB1: enables, IDA PMID:28073919; IDA PMID:31477916; IDA PMID:32926445; IDA (part of tRNA modification; occurs in nucleus) PMID:33023933; 2 more
- TRUB2: enables, IDA PMID:31477916; IDA (part of tRNA modification; occurs in mitochondrion) PMID:33023933; TAS; IEA; 1 more

GO term: pseudouridine synthase activity
Catalysis of the reaction: a uridine in RNA = a pseudouridine in RNA. Conversion of uridine in an RNA molecule to pseudouridine by rotation of the C1'-N-1 glycosidic bond of uridine in RNA to a C1'-C5.
Identifier: GO:0009982
Parent terms: is a intramolecular transferase activity
Child terms with annotated genes: tRNA pseudouridine synthase activity (10); rRNA pseudouridine synthase activity (2)
